Gene list: GOBP_REGULATION_OF_PEPTIDYL_LYSINE_ACETYLATION
Species: Mus musculus
Database: MSigDB 2026.2.Mm, GO biological process
Description: regulation of peptidyl-lysine acetylation
Exact source: GO:2000756

Members (9):
- Dip2a (disco interacting protein 2 homolog A)
- Dip2b (disco interacting protein 2 homolog B)
- Hdac2 (histone deacetylase 2)
- Hint2 (histidine triad nucleotide binding protein 2)
- Klf15 (Kruppel-like transcription factor 15)
- Nfe2 (nuclear factor, erythroid derived 2)
- Pml (promyelocytic leukemia)
- Sirt1 (sirtuin 1)
- Sirt3 (sirtuin 3)
